Organism: Bos taurus
Source: Gene Ontology annotations
Aspect: molecular function
Evidence codes: IBA biological aspect of ancestor; IEA electronic annotation; ISS sequence or structural similarity

Genes annotated directly (2):
- MTHFD1 (methylenetetrahydrofolate dehydrogenase, cyclohydrolase and formyltetrahydrofolate synthetase 1): enables, IEA
- MTHFD1L (methylenetetrahydrofolate dehydrogenase (NADP+ dependent) 1 like): enables, IEA; ISS; IBA

GO term: formate-tetrahydrofolate ligase activity
Catalysis of the reaction: ATP + formate + tetrahydrofolate = ADP + phosphate + 10-formyltetrahydrofolate.
Identifier: GO:0004329
Synonyms: 10-formyl-THF synthetase activity
Parent terms: is a ligase activity, forming carbon-nitrogen bonds
